Tumor necrosis factor (TNF)
Therapeutic Target Database, successful target

Gene: TNF
Synonyms: Tumour necrosis factor alpha; Tumour necrosis factor; Tumor necrosis factor ligand superfamily member 2; TNFalpha; TNFSF2; TNFA; TNF-alpha; TNF-a; TNF alpha; Cachectin
Class: Cytokine: tumor necrosis factor
Function: It is mainly secreted by macrophages and can induce cell death of certain tumor cell lines. It is potent pyrogen causing fever by direct action or by stimulation of interleukin-1 secretion and is implicated in the induction of cachexia, Under certain conditions it can stimulate cell proliferation and induce cell differentiation. Impairs regulatory T-cells (Treg) function in individuals with rheumatoid arthritis via FOXP3 dephosphorylation. Upregulates the expression of protein phosphatase 1 (PP1), which dephosphorylates the key 'Ser-418' residue of FOXP3, thereby inactivating FOXP3 and rendering Treg cells functionally defective. Key mediator of cell death in the anticancer action of BCG-stimulated neutrophils in combination with DIABLO/SMAC mimetic in the RT4v6 bladder cancer cell line. Induces insulin resistance in adipocytes via inhibition of insulin-induced IRS1 tyrosine phosphorylation and insulin-induced glucose uptake. Induces GKAP42 protein degradation in adipocytes which is partially responsible for TNF-induced insulin resistance. Cytokine that binds to TNFRSF1A/TNFR1 and TNFRSF1B/TNFBR.

Drugs by highest clinical status
Approved: Enbrel (modulator); Golimumab; Pentoxifylline; Certolizumab (inhibitor); Etanercept (modulator); Adalimumab; Infliximab; Lenalidomide (inhibitor); Thalidomide (inhibitor); Nafamostat
Phase 3: Golnerminogene pradenovac (modulator); ABP 501; CPL-7075 (inhibitor); PF-06438179 (inhibitor); PF-06410293; AVT02
Phase 2: AN0128 (inhibitor); Pegsunercept (inhibitor); TNF alpha kinoid; DLX-105; RDP58 (inhibitor); ESBA-105; AP-301-IH (inhibitor); ABBV-154; ABT-122 (modulator); Ortataxel (inhibitor); BAICALEIN (inhibitor)
Phase 1/2a: COVA322 (modulator)
Phase 1/2: ART621 (inhibitor); XTMAB-16
Phase 1: AST-005 (inhibitor); PMI-005 (inhibitor); CYT-609 (modulator); PF-05230905 (inhibitor); IA-14069; SAR441566; INB03; AVX-470 (inhibitor); ABBV-257 (inhibitor); SAR442970; SAR444419
Discontinued in Phase 3: Segard; CDP571 (modulator)
Discontinued in Phase 2: Camobucol (inhibitor); CRx-191 (inhibitor)
Discontinued in Phase 1/2: CYT-007-TNFQb (inhibitor); AME-527
Discontinued in Phase 1: ALS-00T2-0501 (modulator)
Preclinical: ABX-0401 (inhibitor); Celastrol (suppressor)
Terminated: MDL-201112 (inhibitor); TNFQb therapeutic vaccines; FR-133605 (modulator)
Investigative: DOM-0215 (modulator); Y-39041 (inhibitor); PKF-241-466 (inhibitor); PKF-242-484 (inhibitor); 2-Propanol, Isopropanol (inhibitor); IK-862 (inhibitor)
